Gene list: GOBP_CALCIUM_ION_REGULATED_EXOCYTOSIS
Species: Homo sapiens
Database: MSigDB 2026.2.Hs, GO biological process
Description: calcium-ion regulated exocytosis
Exact source: GO:0017156

Members (64):
ZP3 CLTRN CACNA1B VAMP2 RIMS3 SYN2 SYT17 UNC13C RIMS1 SYT15 SYT2 STXBP3 CDK5 GPX5 SYT13 ZP4 BAIAP3 SYT12 SNAP25 DOC2A VAMP7 SYT11 STXBP1 PPP3CB SYT5
RPH3A RAB3GAP1 ARL8B CADPS2 SYT6 TSPAN18 EQTN CADPS SYT7 SYT8 RPH3AL HYAL3 NLRP5 PPP3CA CBARP SCIN SDF4 SYT4 SYT10 SYT9 SCAMP5 GNAI2 SYT1 KCNB1 DOC2B
TRPV6 STX1B STXBP2 ORAI1 ADRA2A UNC13A UNC13B REST MYH9 STX1A RIMS2 RAB3A SYT3 RASEF
